Organism: Homo sapiens
Source: Human Phenotype Ontology gene annotations

Genes with this phenotype in their diseases (9):
- CSPP1 (centrosome and spindle pole associated protein 1): Joubert syndrome with Jeune asphyxiating thoracic dystrophy (ORPHA:397715, occasional)
- RINT1 (RAD50 interactor 1): infantile liver failure syndrome 3 (OMIM:618641, 2/3)
- KIAA0586 (KIAA0586): Joubert syndrome with Jeune asphyxiating thoracic dystrophy (ORPHA:397715, occasional)
- TRPV4 (transient receptor potential cation channel subfamily V member 4): Spondylometaphyseal dysplasia, Kozlowski type (ORPHA:93314, frequent)
- MATN3 (matrilin 3): Multiple epiphyseal dysplasia type 5 (ORPHA:93311, occasional)
- HYAL1 (hyaluronidase 1): Hyaluronidase deficiency (ORPHA:67041, very frequent)
- PTH1R (parathyroid hormone 1 receptor): Eiken syndrome (ORPHA:79106, frequent)
- TMEM67 (transmembrane protein 67): RHYNS syndrome (ORPHA:140976, frequent)
- COMP (cartilage oligomeric matrix protein): Multiple epiphyseal dysplasia type 1 (ORPHA:93308, occasional)

Further genes annotated to more specific terms (86):
AP3B1, AP4B1, AP4E1, AP4M1, AP4S1, ARSB, ARSK, B3GALT6, BGN, BNIP1, CANT1, CCN2, CCN6, CEP120, CHD4, CHRNG, COG1, COL10A1, COL1A1, COL1A2, COL25A1, COL2A1, CPAP, CRTAP, CSGALNACT1,
CTCF, DONSON, DYM, DYNC2H1, DYNC2I1, DYNLT2B, EIF4A3, ERCC1, ERGIC1, EVC, EVC2, EXTL3, FBN1, FGFR2, FGFR3, FIG4, FKBP10, FLNB, GLB1, GNPNAT1, GNPTAB, GPX4, GUSB, HOXA11, HSPG2,
IFIH1, IFT52, INPPL1, LAMA5, LRP1, MMP2, MYO18B, NANS, NRCAM, PAM16, PHLDB1, PIGB, PLOD1, POLR1A, RAB23, RAB33B, RNU4ATAC, RPS15A, SCYL2, SERPINF1, SLC26A2, SLC35A3, SLC35D1, SMAD3, SMARCAL1,
TBX4, TGFB2, TGFBR2, TIMM22, TONSL, TRIP11, UFSP2, VPS33A, WDR19, WDR35, XYLT1

Phenotype: Abnormal acetabulum morphology
An abnormality of the acetabulum, i.e., the Acetabular part of hip bone, which together with the head of the femur forms the hip joint.
Identifier: HP:0003170
Synonyms: Abnormality of the acetabulum; Abnormality of the hipbone socket; Acetabular abnormality
Parent terms: is a Abnormal hip joint morphology
Child terms with annotated genes: Protrusio acetabuli (12); Flat acetabular roof (30); Shallow acetabular fossae (11); Hypoplastic acetabulae (5); Acetabular dysplasia (26); Irregular acetabular roof (7); Acetabular spurs (8); Steep acetabular roof (3); Acetabular erosions (1)
